HSC2
Homo sapiens, Harmonizome dataset CCLE Cell Line Gene Expression Profiles

A immortal human mouth-derived cell line cell that has the characteristics: Human cell line derived from oral squamous cell carcinoma occurred in 69-yo, male patient. HLA-A 24/. TKG0487 (Deposited from Tohoku Univ.). (Cell Line Ontology, CLO_0051383)

Set type: cell line
Association: gene-cell line associations by differential expression of gene across cell lines
Measurement: gene expression by microarray

High expression (237):
CHCT1, WNT10A, IL17C, PRKACG, RPL27A, SUMF2, NECTIN1, FAT2, CCT6A, NIPSNAP2, NUP210P1, PRMT8, DMP1, DUOXA2, MRPS17, LOC646268, TRAJ28, AVP, ABCC10, ST6GALNAC2, IGHV4-31, GJB2, FEZ1, EGFR, LANCL2,
LOC100128164, ADAM21, MIR23AHG, DEFB127, ADAM5, PSPH, WNT8B, ZNF713, EIF2A, IQCF5, SLC3A2, KRT5, LOC100506314, SCGB1A1, KRT15, C1QB, CRX, LOC100506122, CELA1, CLCA4, C20orf141, LOC100506236, ADIPOQ, CLPS, LOC283335,
SPEF1, RBP3, DCDC2B, SLC7A5, INE1, LOC100506470, ZNF683, POMT2, SAXO4, YBX3, PSD, DRC3, PRLH, FKBP2, CLCA2, GPR32, GJA8, CHCHD2, LINC00475, PGLYRP4, SPAG16, CYP11B2, RIN1, DRC11, TRBV25-1,
CALML6, RIN2, RAB40A, IL36A, CRYBB3, HSPA5, DLK2, KRT14, SLC49A3, MMP28, LINC01554, HYOU1, PEDS1, KRT1, TRAV25, DERL2, MAGT1, CELA2A, OR5L2, CBARP, SLC38A12, BBC3, MPZL2, LOC100129550, SH3BP1,
LOC100128374, DNAJC3, EFCC1, PDC, SCPEP1, NPHS1, KIZ, B9D1, STT3A, CCDC159, MYL10, ZBTB22, FAM181B, USP29, DDR1, LOC100507424, KCNG1, RDH11, SLC49A4, GRIP2, GJB6, VENTXP1, FASLG, ATF7IP, REG1A,
SDHD, LINC00308, PROM2, TAS2R50, PDZD7, RAB38, MMP25, TREM2, PLD2, ACOD1, CFHR5, OR8G2P, MGAT5, DSC3, LOC100506718, LOC647323, DSG3, TPD52L3, ARFRP1, TBX6, GHRL, LRRC71, HR, PLAC1, SEMA6C,
CFAP410, KYAT3, WFDC5, SPTBN4, MT1X, UNC5B, PRDM8, SPMIP9, VAPB, TMEM151A, ATP1B3, LOC285593, PIGH, TRIM29, CAMKK1, PPP4R4, LAMA5, MMP13, CRELD2, GPALPP1, TNNT3, CHRM5, HIGD1B, ZFYVE26, APLN,
ALG14, TRAV27, SULT1E1, ALOX15, ADAMTSL5, GJB5, ACER3, IL34, GM2A, KRTAP8-1, PLCH2, PRB4, C1RL-AS1, CLN5, PEX11G, CERS3, PERM1, EFNB1, CYP4F12, KRTDAP, FBXL8, KIR3DL2, BPIFB4, FGF21, CLCA3P,
IFNK, ALG12, LOC253044, PTHLH, RCE1, NEU4, NEU2, ZNF843, LOC728084, LOC286149, SPINK7, LOC100505711, PNLIP, SESN3, COL4A6, FRMD8P1, DHRS3, LOC389332, DEFA4, LILRA3, MYOG, TNMD, IL36B, OR10A5, SPAG17,
SERINC3, ALS2CL, C1orf74, LOC100507534, HSPA12B, KRT17, ARHGEF37, CRYGN, TASP1, LPAR3, FXYD3, HMGA1P4

Low expression (179):
ZNF672, FAM90A1, GOLPH3L, MPDU1, PAEP, RRM2B, ZNF491, C1orf216, DIRAS2, MYL4, SH3BP5L, CES5A, OR10H2, CST1, GIPC2, SULT2A1, CNST, GAB2, SLN, FAM89B, PSG9, TMEM70, SPTA1, CDC73, ITLN1,
PSMD4, CDH17, RNF115, POLR3K, ERCC4, BCDIN3D, CENPI, RMDN1, MIER3, GPR35, GALK1, CALHM4, GNG8, CRTC2, DDAH2, SAE1, ZNF32, GZMH, MGRN1, SEPSECS, STAU2, MED29, ADAM1A, NME3, NPEPPS,
FIRRM, PYGO2, POMT1, CRY2, ANKRD13C, SMIM20, NPRL3, COQ10A, CDC34, PHF12, ZBTB34, SGK2, SPAST, RUNDC1, SPHK2, TBC1D15, CCL24, TMEM245, HMG20A, MST1L, REPIN1, FLAD1, LOC100506071, RO60, TKTL2,
CCT3, GCN1, TRIM68, LINC00339, UCK1, NFYC, PGBD2, NABP2, BCOR, SNRNP27, LRRC27, KIR2DL3, METTL21A, NSMCE2, FRY-AS1, LYZL6, TLCD5, POLR2D, SETD9, BATF3, ARK2N, SOD1, ZNF692, PIP4P1, TBP,
TRMT1L, GAN, SMPX, MAF1, EFL1, INIP, CCNE1, EIF2B4, MFAP2, ZBTB49, ZNF619, UBR4, SMIM24, HOXD-AS2, ZNHIT3, TFB2M, OSGIN2, WDR24, THAP11, GAL, HDAC4, CCNB3, HAND2-AS1, PLEKHA3, ZNF24,
SNRNP25, RACGAP1P1, DCST2, PSMD3, TDH, LCT, FLJ13224, TBK1, METTL13, SYT13, C18orf54, CREM, MKLN1, FAM170B, IGLL3P, KCTD20, MAPK8, MAPKAPK5, NUBP2, SUGP1, GPATCH3, NLRP9, RC3H1, GPHB5, SH3YL1,
COMMD5, LOC100506679, PUF60, PIAS4, PEX19, C8orf33, DNAJB6, ERBIN, ZNF7, PDXP, UBR5, MYL6, ERCC3, NR1I3, LDHAL6B, POLR2I, UBQLN1, EDA2R, LYRM1, PSMB4, PICSAR, CLK3, CAPZA2, PKN1, PDE6B,
EPC2, EDEM3, ATAD2B, MTLN
